Gene set: Periventricular nodular heterotopia
Species: Homo sapiens
Database: Enrichr library Jensen DISEASES
Set type: genes associated with a disease
Resource: http://diseases.jensenlab.org/

Genes (31):
- ADGRG1 (adhesion G protein-coupled receptor G1)
- AKT3 (AKT serine/threonine kinase 3)
- ARFGEF2 (ARF guanine nucleotide exchange factor 2)
- CYTH1 (cytohesin 1)
- DCX (doublecortin)
- DYNC1H1 (dynein cytoplasmic 1 heavy chain 1)
- EMX2 (empty spiracles homeobox 2)
- ERMARD (ER membrane associated RNA degradation)
- FILIP1 (filamin A interacting protein 1)
- FIRRE (firre intergenic repeating RNA element)
- FLNA (filamin A)
- FLNB (filamin B)
- GBF1 (golgi brefeldin A resistant guanine nucleotide exchange factor 1)
- KIAA0319L (KIAA0319 like)
- KIF5C (kinesin family member 5C)
- OR13H1 (olfactory receptor family 13 subfamily H member 1)
- PAFAH1B1 (platelet activating factor acetylhydrolase 1b regulatory subunit 1)
- PCYT1B (phosphate cytidylyltransferase 1B, choline)
- PDK3 (pyruvate dehydrogenase kinase 3)
- PHF10 (PHD finger protein 10)
- RELN (reelin)
- RORB (RAR related orphan receptor B)
- RTTN (rotatin)
- SIX3 (SIX homeobox 3)
- SOX3 (SRY-box transcription factor 3)
- SRPX2 (sushi repeat containing protein X-linked 2)
- TUBA1A (tubulin alpha 1a)
- TUBA3D (tubulin alpha 3d)
- TUBA8 (tubulin alpha 8)
- TUBB2B (tubulin beta 2B class IIb)
- TUBG1 (tubulin gamma 1)
